Alacrimia-choreoathetosis-liver dysfunction syndrome
Homo sapiens, Orphanet rare diseases and associated genes

A rare, genetic, inborn error of metabolism disorder characterized by global developmental delay, hypotonia, choreoathetosis, hypo-/alacrimia, and liver dysfunction which manifests with elevated liver transaminases and hepatocyte cytoplasmic storage material or vacuolization on liver biopsy. Additional features reported include acquired microcephaly, hypo-/areflexia, seizures, peripheral neuropathy, intellectual and language/speech disability, additional ocular anomalies and EEG and brain imaging abnomalities.

Identifier: ORPHA:404454
Parent terms: is a Other metabolic disease; is a Autosomal ichthyosis syndrome with other associated signs; is a Genetic subcutaneous tissue disorder; is a Rare syndromic intellectual disability without multiple congenital anomalies/dysmorphic syndrome; is a Congenital alacrima; is a Subcutaneous tissue disease

Associated genes (1):
- NGLY1 (N-glycanase 1): disease-causing germline mutation(s) (loss of function), PMID:24651605
